# Inh L5 SST RPL35AP11, allen brain

Organism: Homo sapiens
Source: Human Reference Atlas ASCT+B tables
Organ: allen brain
References: Bakken, Trygve E et al. 2021. “Comparative Cellular Analysis of Motor Cortex in Human, Marmoset and Mouse.” Nature 598 (7879): 111–19. https://doi.org/10.1038/s41586-021-03465-8.; https://doi.org/10.1038/s41586-021-03465-8

Gene markers (3):
- EDNRA (endothelin receptor type A)
- FREM1 (FRAS1 related extracellular matrix 1)
- TRHDE (thyrotropin releasing hormone degrading enzyme)

Located in: Primary motor cortex
